# PMC8564070-DataSheet1.docx-4-Supplementary Table 5 The Correlation Of Ten RNAs With MYCN Status SD MYCN

Organism: Homo sapiens
Source: Enrichr library Rummagene transcription factors
Set type: gene sets mined from supplementary tables of open-access papers
Resource: https://rummagene.com/

Genes (14):
- ANKRD24 (ankyrin repeat domain 24)
- CNR1 (cannabinoid receptor 1)
- CTU1 (cytosolic thiouridylase subunit 1)
- F8A1 (coagulation factor VIII associated 1)
- F8A2 (coagulation factor VIII associated 2)
- F8A3 (coagulation factor VIII associated 3)
- FAXDC2 (fatty acid hydroxylase domain containing 2)
- PDF (peptide deformylase, mitochondrial)
- SDF2L1 (stromal cell derived factor 2 like 1)
- TMEM160 (transmembrane protein 160)
- TMUB1 (transmembrane and ubiquitin like domain containing 1)
- ULBP1 (UL16 binding protein 1)
- ULBP2 (UL16 binding protein 2)
- ULBP3 (UL16 binding protein 3)

Study: PMC8564070
